Organism: Caenorhabditis elegans
Source: WormBase anatomy annotations

Genes expressed here (7):
- lev-8 (AcetylCholine Receptor): WBPaper00025035
- itx-1 (InTestinal NeureXin-like): WBPaper00037763
- ptr-10 (SSD domain-containing protein): WBPaper00031917 | enriched, WBPaper00065841
- grd-16 (Ground-like domain-containing protein): enriched, WBPaper00065841 | uncertain, WBPaper00028754
- dpy-31 (Zinc metalloproteinase dpy-31): WBPaper00035910 | enriched, WBPaper00065841
- pnc-1 (nicotinamidase): WBPaper00045161
- grl-18 (Ground-like domain-containing protein): enriched, WBPaper00065841 | uncertain, WBPaper00028754

Genes expressed here: WBPaper00034741 (4):
- inx-13 (Innexin)
- unc-7 (Innexin;Innexin unc-7)
- inx-12 (Innexin-12)
- inx-5 (Innexin-5)

Genes expressed here: enriched, WBPaper00065841 (196):
aagr-4, abch-1, abcx-1, abu-12, abu-13, acn-1, acs-3, agmo-1, atf-2, atf-8, B0393.5, B0403.5, bed-3, blmp-1, bus-10, bus-24, C01B10.11, C05D9.4, C06E7.4, C06G1.1, C07E3.10, C08G9.2, C11H1.5, C11H1.9, C15F1.2,
C16B8.2, C18D11.1, C26B9.3, C30G12.4, C34C12.6, C35A11.2, C36B7.5, C49H3.16, C52G5.2, cdh-3, ceh-30, ceh-43, che-14, col-105, col-109, col-111, col-113, col-14, col-154, col-173, col-174, col-177, col-186, col-33, col-34,
col-48, col-61, col-68, col-69, col-89, col-97, cpg-22, cpg-23, cpn-2, cuti-1, cutl-17, cutl-20, cutl-21, cutl-24, cutl-28, cutl-29, cutl-4, cutl-8, cutl-9, daf-6, dbd-14, dbd-15, dbd-5, dbd-7, dbd-8,
dbd-9, dex-1, dhs-16, dhs-5, dpy-13, dyf-4, eat-20, elf-1, F01D5.6, F10D11.6, F18E9.4, F32D8.7, F33A8.7, F33D4.6, F36H1.11, F39D8.3, F44E2.4, F46G11.2, F56B3.2, F56D3.1, F57F5.3, F57G12.2, F58E6.13, F59F5.7, fshr-1,
grd-12, grh-1, grl-12, H03E18.1, H10E21.4, hhat-1, hil-7, hpo-36, igcm-1, jud-4, K02G10.15, K03H9.3, K12G11.6, let-4, let-653, lgc-21, lgc-27, lin-26, lin-42, lipl-6, lips-3, lips-7, lips-9, lon-8, lpr-1,
lpr-3, lpr-4, lpr-5, lpr-6, ltd-1, M03E7.2, M03F4.6, mab-7, mam-5, mam-8, mboa-1, mlt-8, mlt-9, mltn-13, mua-3, nas-13, nas-7, nhr-25, noah-2, nsy-4, oac-46, paqr-3, phlp-2, pqn-35, ptr-1,
ptr-15, ptr-16, ptr-17, ptr-18, ptr-2, ptr-4, pugs-4, qua-1, R02E4.3, R03H10.2, R05G9R.1, R07E5.4, R08A2.5, R102.11, ram-5, rig-4, sem-2, spi-1, spp-13, sqt-3, sru-27, suro-1, T06D8.10, T13C2.2, T16G1.2,
T17H7.7, T19A5.3, T19B10.2, txdc-12.1, W02F12.8, W06A11.1, W09G12.10, wrt-6, Y105E8A.13, Y18H1A.9, Y32G9B.1, Y38H6A.5, Y45F10D.14, Y46G5A.29, Y48G8AL.12, Y48G8AL.16, Y53F4B.27, Y54F10AM.6, Y71G12B.25, ZK154.1, ZK84.1

Genes expressed here: uncertain, WBPaper00028754 (8):
grd-8, grl-1, grl-13, grl-17, grl-2, grl-29, grl-6, grl-8

Structure: OLQsoDL
Quadrant outer labial socket
Identifier: WBbt:0004426
Parent terms: is a OL socket cell; part of anterior ganglion (ant); part of OL quadrant dorsal left sensillum
